# CEREBROSPINAL FLUID CLUSTERIN LEVELS

Organism: Homo sapiens
Source: Enrichr library GWAS Catalog 2025
Set type: genes mapped to variants associated with a trait
Resource: https://www.ebi.ac.uk/gwas

Genes (19):
- ABCA13 (ATP binding cassette subfamily A member 13)
- ADH1C (alcohol dehydrogenase 1C (class I), gamma polypeptide)
- CSMD1 (CUB and Sushi multiple domains 1)
- CTNNA2 (catenin alpha 2)
- DST (dystonin)
- FAM124A (family with sequence similarity 124 member A)
- FOXN3 (forkhead box N3)
- IDH2 (isocitrate dehydrogenase (NADP(+)) 2)
- IPMK (inositol polyphosphate multikinase)
- MAGI3 (membrane associated guanylate kinase, WW and PDZ domain containing 3)
- NCAPH2 (non-SMC condensin II complex subunit H2)
- SEC23IP (SEC23 interacting protein)
- SETD5 (SET domain containing 5)
- SLC14A2 (solute carrier family 14 member 2)
- SNX31 (sorting nexin 31)
- TLL1 (tolloid like 1)
- TMEM64 (transmembrane protein 64)
- VIPR1 (vasoactive intestinal peptide receptor 1)
- ZC3H13 (zinc finger CCCH-type containing 13)
